Delayed Heart Development MP:0012082
Mus musculus, Enrichr library MGI Mammalian Phenotype Level 4 2024

Set type: genes associated with a phenotype
Resource: http://www.informatics.jax.org/

Genes (23):
- Nodal (nodal growth differentiation factor)
- Cflar (CASP8 and FADD-like apoptosis regulator)
- Bmp2 (bone morphogenetic protein 2)
- Ryr1 (ryanodine receptor 1, skeletal muscle)
- Foxa2 (forkhead box A2)
- Vegfa (vascular endothelial growth factor A)
- Egln1 (egl-9 family hypoxia-inducible factor 1)
- Tmem70 (transmembrane protein 70)
- Sumo2 (small ubiquitin-like modifier 2)
- Adam10 (a disintegrin and metallopeptidase domain 10)
- Cdh5 (cadherin 5)
- T (brachyury, T-box transcription factor T)
- Ptk2 (PTK2 protein tyrosine kinase 2)
- Nkx2-5 (NK2 homeobox 5)
- Smad5 (SMAD family member 5)
- Actc1 (actin, alpha, cardiac muscle 1)
- Angpt1 (angiopoietin 1)
- Vcl (vinculin)
- Csde1 (cold shock domain containing E1, RNA binding)
- Mecr (mitochondrial trans-2-enoyl-CoA reductase)
- Ccm2 (cerebral cavernous malformation 2)
- Rps6ka6 (ribosomal protein S6 kinase A6)
- Ep300 (E1A binding protein p300)
